Organism: Homo sapiens
Source: Enrichr library DepMap CRISPR GeneDependency CellLines 2023
Set type: genes whose CRISPR knockout reduces the fitness of a cancer cell line
Resource: https://depmap.org/

Genes (363):
ADAT3, AGR3, AK1, AMBRA1, ANKMY2, ANKRA2, AP3S1, APEX1, APIP, ARHGAP11A, ARHGAP24, ARL1, ARPP19, ASCC3, ASNS, ATF7, ATP23, ATP5MJ, ATP5PF, ATP5PO, BAG4, BARD1, BET1, BIRC2, BNIP3,
BOLA3, BRCA1, BTAF1, C18ORF21, C1D, C1orf52, C2orf76, C3orf62, CAB39, CACNG3, CACYBP, CAMLG, CARM1, CASC3, CCDC12, CCNYL1, CEP126, CFDP1, CIMAP3, CLPB, CMA1, CMIP, COCH, COIL, COMMD8,
COX19, CPAMD8, CPD, CRIP3, CRIPT, CTSG, CUL2, CYP3A43, CYP4F2, DAZL, DBX2, DCAF6, DDX17, DDX43, DEFB129, DENND1C, DEPDC7, DERL2, DICER1, DIP2B, DIPK1A, DNAJA1, DNAJB6, DPCD, DPH6,
DRAP1, DROSHA, DUXA, EDDM3B, EEF1A1, EHMT2, EMC1, FAAP20, FAAP24, FAIM, FANCI, FANCM, FAR2, FCGR1A, FOLH1, GALK2, GJA3, GLMN, GLRX2, GMNN, GOT2, GRAP, GTF2I, H2AC8, HAPSTR1,
HEMK2, HIKESHI, HNRNPH3, HOXC4, HSD17B10, HTRA2, HYDIN, ICE2, IMMT, INTS4, IPPK, IQCB1, ISYNA1, ITM2B, JTB, KDM8, KIAA0753, KIAA1143, KLB, KLF5, KRT8, KRTAP17-1, KRTAP19-6, LCE1F, LCE2C,
LCE3C, LEMD3, LIN9, LLPH, LRRC37B, LSM12, LTF, MAJIN, MCMDC2, MEAF6, MED10, METTL17, MGAT4A, MIPOL1, MITD1, MPHOSPH6, MPRIP, MRPL16, MRPL18, MRPL19, MRPL23, MRPL3, MRPL54, MRPL58, MRPS18C,
MRPS27, MRPS28, MRPS31, MRPS35, MS4A13, MTFMT, MTX2, MXRA7, MYBL2, NACA2, NASP, NCKAP5L, NCOA6, NDUFA13, NDUFA5, NDUFA6, NDUFA8, NDUFAF7, NDUFB1, NDUFB4, NDUFB5, NDUFB6, NDUFC1, NDUFS2, NDUFV1,
NEMP2, NFU1, NHLRC3, NKAPD1, NME2, NOA1, NPB, NPM1, NR2C2AP, NRDC, NSMCE1, NSMCE2, NUP35, OCIAD1, PARN, PCNP, PDCD5, PDCL3, PFDN4, PIGU, PIGW, PIK3R1, PNPLA8, POLQ, POM121,
PPP1R3E, PPP3CB, PPT2, PRCC, PRKAG1, PRKRIP1, PRPF39, PSME3, PSMF1, PTCD1, PTMS, PTRH2, RAB11A, RAB6A, RALGPS1, RANBP1, RB1CC1, RBM18, RBM27, RCN2, RCOR2, REV3L, RFC1, RFK, RGP1,
RGS13, RHOT1, RNASEK, RNF180, RNF212B, RPL13A, RPL15, RPL21, RPL23A, RPL35A, RPL36A, RPL6, RPL7L1, RPP25L, RPRD1B, RPS10, RPS2, RPSA, RRN3, RSPH9, RSRC2, RTN4IP1, RUNX2, SCAF1, SCG5,
SCGB2A1, SCNM1, SHC3, SHLD1, SHLD2, SLAMF1, SLC25A25, SLC25A28, SLC25A40, SLC25A5, SLC25A51, SLC35D2, SLC44A3, SLC6A4, SMARCA4, SMG1, SMS, SNRPD3, SNX6, SOCS5, SOS1, SOX2, SPAG5, SPATA31G1, SPINK14,
SPRR1B, SPTSSA, SSBP3, ST13, STAG2, STARD7, STRN3, STX4, STXBP3, SUCLA2, SULT6B1, SUMO2, SUZ12, SVBP, SYNCRIP, TACC3, TADA2A, TAF13, TAF1D, TAF9B, TAS2R46, TBK1, TCEAL7, TEFM, TENT4B,
TFG, THAP5, TIMM17A, TIPRL, TJAP1, TMBIM4, TMEM167A, TMEM41B, TMEM42, TMEM50B, TMIGD1, TMT1A, TNPO1, TOX4, TPRKB, TRAF2, TRMT6, TRNAU1AP, TSLIG2, TSLIG3B, TTC19, TTC7A, TUBG2, TUFM, TWF1,
TXNDC9, TXNRD1, UBE2H, UBE2S, UBE2V1, UBR2, UFM1, UGT3A2, UQCRB, UQCRQ, USP30, USP46, UTP14A, VCL, VEZT, VNN2, VPS29, VPS36, VPS50, VTI1B, WAC, WARS2, WDR36, WDR70, XRCC4,
YEATS2, YWHAZ, ZC3H13, ZNF222, ZNF486, ZNF511, ZNF593, ZNF658, ZNF681, ZNF730, ZNF844, ZNF91, ZZZ3

Gene list: SKN-3
